GO term: collagen type XIX trimer
Species: Homo sapiens
Database: Gene Ontology annotations
Description: A collagen homotrimer made of three alpha1(XIX) collagen chains, each presenting interrupted triple helical collagen domains. Localizes to basement membrane ECMs, not known to associate with any fibrillar collagens that are predominantly found in the interstitial extracellular matrix.
Identifier: GO:1990318
Parent terms: is a collagen trimer; is a extracellular protein-containing complex; part of collagenous component of basement membrane
Aspect: cellular component
Evidence codes: IEA electronic annotation; TAS traceable author statement

Genes annotated directly (1):
- COL19A1 (collagen type XIX alpha 1 chain): part of, TAS PMID:31823868; IEA
